Organism: Mus musculus
Source: miEAA, miRWalk GO mature

microRNAs (21):
mmu-let-7b-5p, mmu-miR-124-3p, mmu-miR-136-5p, mmu-miR-149-5p, mmu-miR-155-5p, mmu-miR-19b-3p, mmu-miR-223-3p, mmu-miR-24-3p, mmu-miR-26a-5p, mmu-miR-297a-5p, mmu-miR-301b-3p, mmu-miR-30e-5p, mmu-miR-324-3p, mmu-miR-340-5p, mmu-miR-34b-5p, mmu-miR-362-5p, mmu-miR-425-5p, mmu-miR-541-5p, mmu-miR-758-3p, mmu-miR-7b-5p, mmu-miR-9-5p

microRNA set: GO0031623 receptor internalization
